# nephrotic syndrome type 7

Organism: Danio rerio
Source: Alliance of Genome Resources disease annotations
Evidence codes: IEA electronic annotation

A familial nephrotic syndrome characterized by onset in the first decade of life of progressive renal disease with proteinuria and membranoproliferative glomerulonephritis that has material basis in homozygous or compound heterozygous mutation in the DGKE gene on chromosome 17q22.

Associated genes (1):
- dgke (diacylglycerol kinase, epsilon): implicated via orthology, IEA based on DGKE (Hsa)

Identifier: DOID:0080388
Synonyms: Ig-mediated membranoproliferative glomerulonephritis; Ig-mediated MPGN; immunoglobulin-mediated membranoproliferative glomerulonephritis; immunoglobulin-mediated MPGN; nephrotic syndrome type 7, with membranoproliferative glomerulonephritis; NPHS7
Parent terms: is a autosomal recessive disease; is a familial nephrotic syndrome; is a membranoproliferative glomerulonephritis
